mucolipidosis III gamma
Danio rerio, Alliance of Genome Resources disease annotations

A mucolipidosis that is characterized by short stature, skeletal abnormalities, cardiomegaly, and developmental delay and that has material basis in homozygous or compound heterozygous mutation in the GNPTG gene, which encodes the gamma subunit of N-acetylglucosamine-1-phosphotransferase, on chromosome 16p13.

Identifier: DOID:0080678
Synonyms: GNPTG-MUCOLIPIDOSIS; ML IIIC; ML III gamma; mucolipidosis IIIC; mucolipidosis III, complementation group C; mucolipidosis III, Iranian variant form
Parent terms: is a autosomal recessive disease; is a mucolipidosis; is a glycoproteinosis
Evidence codes: IEA electronic annotation

Associated genes (1):
- gnptg (N-acetylglucosamine-1-phosphate transferase subunit gamma): implicated via orthology, IEA based on GNPTG (Hsa)
